Organism: Drosophila melanogaster
Source: Gene Ontology annotations
Aspect: biological process
Evidence codes: IMP mutant phenotype

Genes annotated directly (3):
- mir-8 (mir-8 stem loop): involved in, IMP PMID:22174085
- Usp2 (Ubiquitin specific protease 2): involved in, IMP PMID:24026097
- Zyx (Zyxin): involved in, IMP PMID:20648572

GO term: positive regulation of eclosion
Any process that activates or increases the frequency, rate or extent of eclosion.
Identifier: GO:0045805
Synonyms: up regulation of eclosion; up-regulation of eclosion; upregulation of eclosion
Parent terms: is a regulation of eclosion; is a positive regulation of multicellular organismal process
Regulates: positively regulates eclosion
